Organism: Gallus gallus
Source: Gene Ontology annotations
Aspect: molecular function
Evidence codes: IEA electronic annotation; ISS sequence or structural similarity

Genes annotated directly (1):
- JMJD4 (jumonji domain containing 4): enables, ISS; IEA

GO term: peptidyl-lysine 4-dioxygenase activity
Catalysis of the reaction: protein L-lysine + 2-oxoglutarate + O2 = protein 4-hydroxy-L-lysine + succinate + CO2.
Identifier: GO:0106156
Parent terms: is a 2-oxoglutarate-dependent dioxygenase activity; is a catalytic activity, acting on a protein
